Organism: Macaca mulatta
Source: Gene Ontology annotations
Aspect: molecular function
Evidence codes: IBA biological aspect of ancestor

Genes annotated directly (1):
- RRP8 (ribosomal RNA processing 8): enables, IBA

GO term: rRNA (adenine-N1-)-methyltransferase activity
Catalysis of the reaction: S-adenosyl-L-methionine + adenine(645) in 25S rRNA = S-adenosyl-L-homocysteine + N(1)-methyladenine(645) in 25S rRNA.
Identifier: GO:0106142
Parent terms: is a rRNA (adenine) methyltransferase activity
